# pre-mRNA binding

Organism: Rattus norvegicus
Source: Gene Ontology annotations
Aspect: molecular function
Evidence codes: IBA biological aspect of ancestor; IDA direct assay; IEA electronic annotation; IMP mutant phenotype; ISO sequence orthology; ISS sequence or structural similarity

Binding to a pre-messenger RNA (pre-mRNA), an intermediate molecule between DNA and protein that may contain introns and, at least in part, encodes one or more proteins. Introns are removed from pre-mRNA to form a mRNA molecule.

Genes annotated directly (6):
- Arglu1 (arginine and glutamate rich 1): enables, ISS; IEA; ISO
- Lsm1 (LSM1 homolog, mRNA degradation associated): enables, IDA PMID:19188494
- Rbm22 (RNA binding motif protein 22): enables, ISS; IBA; IEA; ISO
- Rbpms (RNA binding protein, mRNA processing factor): enables, IMP PMID:37548402
- Srsf6 (serine and arginine rich splicing factor 6): enables, ISS; IEA; ISO
- Zc3h14 (zinc finger CCCH type containing 14): enables, ISS; ISO

Genes annotated directly: enables, IEA; ISO (5):
Celf4 Ddx5 Sf3b1 Srsf2 Rbm4

Genes annotated directly: enables, ISO (8):
- Tra2b (transformer 2 beta)
- Celf2 (CUGBP, Elav-like family member 2)
- Banp (Btg3 associated nuclear protein)
- Hnrnpu (heterogeneous nuclear ribonucleoprotein U)
- Celf1 (CUGBP, Elav-like family member 1)
- Hnrnpa1 (heterogeneous nuclear ribonucleoprotein A1)
- Per2 (period circadian regulator 2)
- Ptbp1 (polypyrimidine tract binding protein 1)

Shown not to apply (1):
- Srsf3 (serine and arginine rich splicing factor 3): enables, ISO

Further genes annotated to more specific terms (172):
Elavl4, Ep300, Eri1, Fblim1, Hnrnpa2b1, Hnrnpk, Hnrnpl, LOC120093291, LOC120093302, LOC120093313, LOC120093324, LOC120093335, LOC120093346, LOC120093379, LOC120093427, LOC120093465, LOC120093942, LOC120093953, LOC120093963, LOC120094020, LOC120094026, LOC120094493, LOC120094516, LOC120094525, LOC120094536,
LOC120094884, LOC120094894, LOC120094898, LOC120094905, LOC120094938, LOC120094945, LOC120094955, LOC120094956, LOC120094957, LOC120094958, LOC120094959, LOC120095385, LOC120095396, LOC120095407, LOC120095418, LOC120095432, LOC120095465, LOC120095476, LOC120095477, LOC120095478, LOC120095479, LOC120095480, LOC120095481, LOC120095487, LOC120095545,
LOC120095751, LOC120095762, LOC120096083, LOC120096403, LOC120096423, LOC120096461, LOC120096753, LOC120096835, LOC120096842, LOC120096844, LOC120097267, LOC120097274, LOC120097275, LOC120097284, LOC120097285, LOC120097291, LOC120097302, LOC120097590, LOC120097607, LOC120097629, LOC120097991, LOC120098018, LOC120098024, LOC120098041, LOC120098346,
LOC120098406, LOC120098415, LOC120098443, LOC120099032, LOC120099075, LOC120099250, LOC120099425, LOC120099436, LOC120099458, LOC120099466, LOC120099513, LOC120099526, LOC120099527, LOC120099529, LOC120099533, LOC120100156, LOC120100178, LOC120100289, LOC120100443, LOC120101288, LOC120101299, LOC120101310, LOC120101322, LOC120101333, LOC120101355,
LOC120101367, LOC120101369, LOC120101379, LOC120101381, LOC120101383, LOC120101398, LOC120102001, LOC120102023, LOC120102096, LOC120102097, LOC120102100, LOC120102106, LOC120102107, LOC120102117, LOC120102644, LOC120102657, LOC120102668, LOC120102679, LOC120102750, LOC120102751, LOC120102752, LOC120102753, LOC120103202, LOC120103235, LOC120103286,
LOC120103289, LOC120103354, Prpf39, Rbm20, Rbm24, Rbm41, Rbm7, Rnpc3, Rnu1-136, Rnu1-140, Rnu1-149, Rnu1-24, Rnu1-39, Rnu1-80, Rnu1-83, Rnu11-3, Rnu12, Rnu12-2l, Rnu2-62, Rnu2-63, Rnu2-64, Rnu6atac, Rnvu1-15, Rnvu1-17, Rnvu1-27,
Rnvu1-2a, Rnvu1-33l1, Rnvu1-34, Rnvu1-4, Rnvu1-6, Sf1, Slbp, Slbpl, Slu7, Snrpc, Sox9, Tardbp, U1, U2, U2af1, U2af1l4, U2af2, U2l1, U2l3, U2l6, U2l7, Zrsr2

Identifier: GO:0036002
Parent terms: is a RNA binding
Child terms with annotated genes: pre-mRNA 5'-splice site binding (93); pre-mRNA 3'-splice site binding (6); pre-mRNA branch point binding (58); histone pre-mRNA stem-loop binding (3); pre-mRNA intronic binding (14)
